# CGGUGAC

Organism: Gallus gallus
Source: miEAA, miRBase Seed family mature

microRNAs (1):
gga-miR-1689-3p
